GO term: L-histidine transmembrane export from vacuole
Species: Candida parapsilosis CDC317
Database: Gene Ontology annotations
Description: The directed movement of L-histidine out of the vacuole, across the vacuolar membrane.
Identifier: GO:0089708
Parent terms: is a amino acid transmembrane export from vacuole; is a L-histidine transmembrane transport; is a L-histidine transport; is a basic amino acid transmembrane transport
Aspect: biological process
Evidence codes: IEA electronic annotation

Genes annotated directly (1):
- AVT4 (Avt4p): acts upstream of or within, IEA
